Organism: Homo sapiens
Source: Harmonizome dataset DGIdb Drug Targets 2026
Set type: drug
Association: protein-drug associations by data aggregation and curation
Measurement: association by data aggregation

Genes (45):
- KCNIP1 (potassium voltage-gated channel interacting protein 1)
- PCDHB6 (protocadherin beta 6)
- PCDHB8 (protocadherin beta 8)
- KCNMB1 (potassium calcium-activated channel subfamily M regulatory beta subunit 1)
- PLEKHH2 (pleckstrin homology, MyTH4 and FERM domain containing H2)
- TPCN1 (two pore segment channel 1)
- KCNA4 (potassium voltage-gated channel subfamily A member 4)
- PTPRD (protein tyrosine phosphatase receptor type D)
- NOS1AP (nitric oxide synthase 1 adaptor protein)
- CACNB4 (calcium voltage-gated channel auxiliary subunit beta 4)
- CACNB1 (calcium voltage-gated channel auxiliary subunit beta 1)
- CACNB3 (calcium voltage-gated channel auxiliary subunit beta 3)
- GRK4 (G protein-coupled receptor kinase 4)
- NALCN (sodium leak channel, non-selective)
- CACNB2 (calcium voltage-gated channel auxiliary subunit beta 2)
- TPCN2 (two pore segment channel 2)
- KCNJ5 (potassium inwardly rectifying channel subfamily J member 5)
- SLC29A4 (solute carrier family 29 member 4)
- KCNA7 (potassium voltage-gated channel subfamily A member 7)
- KCNA10 (potassium voltage-gated channel subfamily A member 10)
- ABCB1 (ATP binding cassette subfamily B member 1)
- GRK5 (G protein-coupled receptor kinase 5)
- NR1H3 (nuclear receptor subfamily 1 group H member 3)
- ITGAL (integrin subunit alpha L)
- LDLR (low density lipoprotein receptor)
- CACNA1G (calcium voltage-gated channel subunit alpha1 G)
- CACNG1 (calcium voltage-gated channel auxiliary subunit gamma 1)
- ABCC1 (ATP binding cassette subfamily C member 1 (ABCC1 blood group))
- HSPA4 (heat shock protein family A (Hsp70) member 4)
- CACNA1F (calcium voltage-gated channel subunit alpha1 F)
- CACNA1D (calcium voltage-gated channel subunit alpha1 D)
- PLAU (plasminogen activator, urokinase)
- TYMS (thymidylate synthetase)
- IL1B (interleukin 1 beta)
- IL2RA (interleukin 2 receptor subunit alpha)
- CACNA1S (calcium voltage-gated channel subunit alpha1 S)
- CACNA1C (calcium voltage-gated channel subunit alpha1 C)
- CACNA1I (calcium voltage-gated channel subunit alpha1 I)
- GSTP1 (glutathione S-transferase pi 1)
- BAX (BCL2 associated X, apoptosis regulator)
- SLC2A4 (solute carrier family 2 member 4)
- MYC (MYC proto-oncogene, bHLH transcription factor)
- CXCL8 (C-X-C motif chemokine ligand 8)
- TGFB1 (transforming growth factor beta 1)
- CYP3A4 (cytochrome P450 family 3 subfamily A member 4)

Set: VERAPAMIL
A racemate comprising equimolar amounts of dexverapamil and (S)-verapamil. An L-type calcium channel blocker of the phenylalkylamine class, it is used (particularly as the hydrochloride salt) in the treatment of hypertension, angina pectoris and cardiac arrhythmia, and as a preventive medication for migraine. (Chemical Entities of Biological Interest Ontology, CHEBI_9948)
Link: https://dgidb.org/results?searchType=drug&searchTerms=VERAPAMIL
